immuregulation - monocytes, T and B cells (M57)
Homo sapiens, Blood transcription modules (Li and others, 2014)

Genes (13):
IGHD CAMK2D IL23A CD200 FCER2 BLK CSF3 CD79A KIT CTLA4 OSM IL1A CCL4
